Gene list: vascular endothelium
Species: Homo sapiens
Database: Harmonizome dataset TISSUES Text-mining Tissue Protein Expression Evidence Scores
Description: The innermost lining of a blood vessel. (BRENDA Tissue and Enzyme Source Ontology, BTO_0001853)
Set type: tissue
Association: protein-tissue associations from automated text-mining of biomedical literature
Measurement: association by text-mining

Genes (1643):
ICAM1, NOS3, VCAM1, SELE, VEGFA, CDH5, ATR, VWF, SELL, EDN1, THBD, TNF, FGF2, KDR, SELP, FLT1, HBA1, HBA2, KNG1, AKT1, F8, F3, PLAT, FN1, CD34,
ALB, ITGA4, PLG, ESAM, ACE, IL1B, SERPINE1, SOD2, CCL2, ANGPT1, OLR1, MADCAM1, CLDN5, CAV1, DECR1, ANGPT2, CXCL8, OCLN, CD44, TGFB1, SCARB1, IL6, SCARB2, CD36, VEGFC,
TJP1, MMP2, FGF1, CASP3, HIF1A, TFPI, SERPINC1, CRP, FLT4, MMP9, CAT, INS, ADM, ITGAL, IL1A, TIE1, CCL21, CADM1, RAC1, PTGS2, RAC3, THBS1, LYVE1, HMOX1, GLYCAM1,
PGF, NPR1, GUCY2C, EDNRA, CHST4, PLAU, SRC, ITGAM, PDGFB, MBTPS1, COL18A1, ENG, APOE, NPPC, CXCL12, JUN, NOX4, CD4, ICAM2, HECA, PROCR, F2R, SELPLG, SEBOX, CHST2,
MPO, KLF2, PDPN, ANXA5, PROX1, MCAM, NOS2, PTGIR, CYBA, AOC3, GJA4, NRP1, PPARG, GJA5, TIMP1, ESM1, NPPA, CXCL13, MMP1, TLR4, LPL, TIMP2, GLA, PF4, MAPK3,
GJA1, ITGB2, CYP2J2, VEGFB, PXN, ANG, NFKBIA, IGF1, C5AR1, CCN2, CXCL10, HPSE, BMPR2, TAC1, GLB1, ADAMTS13, EDN3, CSF2, AQP1, MTOR, S1PR1, CD68, ETS1, STAT3, CD55,
DNAH8, TNFRSF1A, TRPV4, TP53, PLA2G1B, CCL19, FUT7, HGF, FGFR1, GCH1, CXCR3, SLC2A1, BAX, CCR7, PTGS1, ST8SIA2, PROM1, DNTT, PTPN11, ACVRL1, EGR1, PPARA, ESR1, LDLR, EFNB2,
CD40LG, F2, VCL, MYLK, GPX1, PROS1, EPHA2, SIRT1, TRPC4, PCLAF, CXCR2, MAEA, ECE1, ANXA2, CDC42, CX3CL1, JAK2, DLL4, PTGIS, P2RY2, MAPK14, PIGF, CCL5, TRPC3, HSP90AA1,
IGFBP7, CTNND1, HSPD1, F7, PCNA, LPA, CALM1, EFNA1, TNFSF15, MET, HMGCR, CALM2, CALM3, NT5E, VASP, TRPC1, CXCL1, ITGB4, CD46, EGFR, CALCA, EDN2, NOS1, NFE2L2, LIPG,
CD58, APOA1, ALPL, CD40, STX2, EGFL7, ALPG, PROC, ALPP, AGER, ZNF580, AGTR1, CSN3, ELANE, PTPN12, MAPK8, CASP8, GPX4, CDH13, MMP14, CCR5, CCN1, GPX5, SDC2, EDNRB,
SMPD1, CD59, PTPRD, TXN, STAT1, JAM3, FTL, HLA-B, CASP9, HBEGF, FTH1, ITGB1BP1, CXCL9, FES, EPHX2, CXCL5, EPOR, IL4, TSPO, THBS2, TAP1, PDE5A, UTS2, PDGFA, CCL13,
FASLG, GAPDH, NOTCH1, PPIG, ADGRG6, SMAD2, PARP1, ITGB3, TYMP, MEOX2, CXCR1, PSMC6, DNM2, GATA2, LGALS7, TNFRSF1B, BIRC5, PTGES, EPAS1, CALCRL, MME, EIF2AK3, ITGA5, NOX1, IL2,
GPR4, IL32, REN, JUP, XDH, ATP5PF, HRG, CNMD, JAM2, CYBB, GDF2, ITGA2, CCL3, CD300LG, ABCA1, ITGAV, LEP, MSN, STAB1, CCR2, ESR2, CHST1, ASS1, AKR1B1, APLNR,
ROBO4, S100A9, RAC2, CX3CR1, PODXL, BCAM, SDC1, EPHB4, SERPINF2, RAMP2, PCDH8, COX5A, PPBP, FOXO1, TF, CDH1, TLR2, DUOX2, ENTPD1, CCND1, TK1, DUOX1, MMP3, SOD3, AZU1,
RNASEH2A, PDGFC, BEND3, CLDN7, HMGB1, MYD88, ABCB1, SPARC, FGL2, CD79A, AHR, IFNA1, CAV2, TERT, F5, SPP1, CTNNB1, INSR, F2RL1, ARHGAP35, CDH2, TIMP3, PTAFR, ETV2, ID1,
PDGFRB, ADCY2, RETN, CCM2, FOS, CLDN1, CXCL16, ROCK2, CPB2, LOX, NOSTRIN, LGALS3, CXCR4, CD47, ITGA2B, GFAP, NRP2, ANGPT4, PTPRB, FUT4, AOC2, BCL2L1, F12, APOB, IL10,
DDAH1, PRTN3, CCR3, MIF, VASH1, SPHK1, THY1, ENPP2, HSPA4, CTTN, RASIP1, TGFBR1, EDA, ALCAM, RPS6KB1, ACE2, UBR5, NES, TGFB2, RAPGEF3, NOTCH4, CR1, SP1, OSGEP, AQP5,
CCR1, CREB1, BIRC2, PTPN3, ROBO1, STX1A, PRDX5, ANXA1, ALOX5, IFNG, FYN, PTEN, ANGPTL4, IL33, IGFBP3, RUNX1, TGFBR2, NR3C2, NGF, TEK, BMP4, ADM2, KITLG, ADA, ACTB,
CDKN1A, MAP2K1, CALR, MAPK11, NAMPT, ADAM15, NR3C1, IGF1R, KCNN4, ERBB2, SLC29A2, PF4V1, SERPIND1, CBS, EPO, PLXND1, CCN5, ACTG1, DPP4, ABCG1, HMOX2, CYP2C8, MAP3K5, ILK, BMP2,
AKAP12, VEGFD, CAST, HEY1, TFRC, LTBR, DNM1, COG2, DDAH2, TJP2, S100A10, CXCL11, F10, CD63, APOH, BCL2, FGFR2, MPST, CYP2C9, TRPC6, RECK, LAMB2, ECE2, MYLK3, MAP2K3,
JAG1, KRIT1, ANGPTL1, NTPCR, NKX2-3, NPS, ITGB1, F2RL2, IDO1, MMP7, NPPB, ACKR1, MMP13, PTK2B, ZHX2, CXCR5, EMCN, ADORA2B, F11R, ABCG2, TFPI2, LTA, TNFRSF25, SAG, CDK4,
ICAM3, BEND5, BSG, ITGA6, TBXAS1, RARRES2, TBXA2R, C1QBP, HEY2, GHRL, EPHA1, HSP90B1, BDNF, RELA, CARD17P, LGALS2, FOLH1, TEAD4, TAL1, TGFB3, MGAM, CIITA, UNC5B, GCNT1, NPR3,
CNGA2, NTN1, AGT, COXFA4L3, HLA-E, SPHK2, HRH1, PLA2G4A, AR, AMOTL1, PROK1, RAPGEF1, TAT, CYP1A1, NPY, PPP1R12A, NAAA, TNFRSF11B, ASL, PTGDS, HSH2D, GSTA4, DDOST, MGP, IGHV3-11,
HLA-C, ADIPOR1, AQP3, ATF3, TIMP4, CTSA, IRF1, CD86, CMA1, MON2, TLR3, MBP, MMRN1, AQP4, RAMP3, ERBB4, OSM, CDK2, MAMDC4, PTPA, IL17RC, ATP2A3, TNC, MGAT5, ITGB8,
ENTPD8, LRPAP1, CXCL6, ANPEP, ATF6, IRS1, SERPINA5, WNT2, VIP, EFNB1, PTHLH, ERN1, STAT6, MMP12, CUL5, NFKBIB, SDC4, ITGA3, MNX1, PLVAP, CCL20, ATIC, ADAM17, RDH11, S100A13,
ARHGEF12, CABIN1, PTPRC, CCR6, AMOT, JAK1, NPTXR, F9, SOX18, NUS1, PLXDC1, HDAC9, TVP23B, CHST3, PNP, CRK, ENTPD2, PTK2, BDKRB2, PDE4A, BMP10, GSTA3, CD99L2, ITGB7, ITGA9,
IL3, GSTA2, SLC29A1, CLEC1B, MMRN2, GSTA1, MMP8, DES, HRAS, TNFSF10, SOCS3, BECN1, S100A8, TIAM1, PPIL4, CTH, MX1, S1PR2, SMPD2, CD9, ADIPOR2, FKBPL, COPS5, CCL4, MAPK7,
TSR2, FST, ATP6AP2, KL, APLN, TXNRD1, KAT5, HMBOX1, THPO, GPR79P, CCR4, PLEC, SERPINA12, CTSG, PFN1, NRG1, CACNA1G, ADAMTS1, GPIHBP1, BIRC3, HSF1, PLA2G6, KLF4, RBP3, GSR,
KLKB1, FCGRT, PRF1, ADAM10, CAMKK2, PRKCH, CHRNA4, HSPA12B, PNMA1, HAS1, ITGA1, SEMA3A, WNT7B, ATP5MF, TNFSF4, MAPK1, KLK1, ROCK1, CXCL2, GPER1, PTX3, RRM1, FUT2, SOCS1, BGN,
PRDX6, CCL17, PTGES3, MYH11, GOT2, ACBD6, COL4A3, CD248, SMAD4, FOXP2, PON1, NECTIN2, B2M, HOXB2, NR2F2, TMED4, AVP, IKBKB, VAV2, CTSS, MDK, PTH, CCN6, SHROOM4, MARCKS,
CD38, S1PR3, CCL4L2, RTN4R, HLA-DRB1, B3GALT4, LTF, CCL23, CREG1, CCR10, CSK, FUT6, RASGRP2, PPARD, FZD4, ZMYND8, COL8A2, CCL4L1, LAMP1, GCG, PDE9A, CYP27A1, IL13, SOX17, OGT,
ATF4, TNFRSF12A, ARG1, CEP70, DAB2IP, IRAK1, AIFM1, IL17A, GCLC, OR10A4, DYNC2I2, GATA4, PTN, FGF7, CAV3, RET, UCP2, CTSB, REL, TXNRD3, TXNL1, ENTPD5, PDGFRA, HNRNPAB, TRPV1,
ABO, NHERF2, ACP3, SCUBE2, JAK3, POMC, APOC3, ARNT, FLT3, FABP4, IFNB1, NOSIP, ELAVL1, STK11, PLD1, SLC25A16, RPS6, RICTOR, ATP5MG, PTPRJ, CYYR1, FBLN2, NINJ1, COL8A1, BGLAP,
ATF2, CMKLR1, GPC1, KRT83, MMP26, AAMP, DCN, NTN4, MSR1, CHGA, MTHFR, MYOCD, NR1I2, CDK5RAP3, PDCD10, RFC2, ABCC1, VLDLR, HDAC7, LPAR2, CSF1, CYSLTR2, METAP2, CSF1R, LMO2,
HHIPL2, PINX1, VHL, EGLN2, ENO2, TACR1, CD80, NFKB2, MLEC, ESYT3, CSDE1, CCL7, HHEX, BMPER, MAP2, PKN1, CDKN2A, NDP, RB1, SLC43A3, PFDN4, ADGRB1, FUT1, TIRAP, CSN1S1,
XBP1, CA9, NOL9, FGFR3, TAGLN, MAPK9, CCL11, EPHB1, MMP19, DNASE1, RBPJ, ACTR2, EZR, CTSD, BCL2L11, TRPM7, BMX, IFT27, CCN3, C6, COPS6, DDIT3, LYZ, LGALS1, CFC1,
ABCA6, B3GALNT1, ABCA10, IMP3, TMEM207, RPSA, ENKUR, NOX5, BDKRB1, CLDN12, ABCA8, ARL5B, HOXD3, A4GALT, NOX3, PRCP, MRPS7, SECTM1, ABCC4, TOX2, SLC15A3, SLC35F2, ARHGEF2, ICMT, EFNA3,
SLC15A4, CCL27, PI3, ABCA5, DYRK3, RTKN, TSC22D1, ABCA2, ARF3, PLB1, PAK1, SKIC2, TXNDC17, LAMA4, PKIA, EEA1, UGCG, CLDN3, PIN4, ARPC2, METAP1, GPS2, ITGB5, APOBEC3A, ARB2A,
HBP1, MARVELD2, P4HB, MAP3K10, PDE2A, RCN1, LIPN, FKBP2, MYL11, SLC38A1, EGFL6, EFNA2, NR1I3, RBMS1, SNRNP70, AFTPH, GH1, CLPB, TNFRSF6B, DUSP4, SERPINF1, APOBEC3B, NSL1, HOXD8, CPM,
KCNJ2, PRKCA, GRB2, SLC22A4, MYL12B, RAP2B, RAB1B, SAR1A, ALDH8A1, C1QB, ABCC3, HOXA10, MIR146A, CLEC4M, HOXD9, PLD2, CAMK1G, MUC4, FERMT1, CLN5, LGALS9, EOLA2, MAPKAPK2, TCIM, H2AX,
TOMM40, TNFAIP8, SLC4A4, HOXA9, SLC7A1, FGF17, COL4A2, CNR2, CORO1B, SPR, GGTA1P, TPM4, TOX, ITM2A, ENOX1, CTSV, HOXD1, RIN2, TMSB4X, PPIL1, PINK1, ABCC5, HOXD10, ABCA3, ITGB6,
VIL1, HABP2, MIR217, CXCL3, IDE, DUSP16, CEACAM3, TERF2IP, PTGER4, ADCY10, MIR210, SERPINE2, SLC7A5, GRK1, C1S, DLX4, DUSP5, BEAN1, AFM, BBX, ANTXR1, PLCG1, ENDOG, RHOBTB1, STXBP3,
RASGEF1C, FGF16, GIT2, SLC12A1, NDUFC2, TXNIP, SENP8, SNN, RBPJL, ARHGEF26, XG, CPD, SNAI1, ATG9A, PPP2R3C, MANEA, THSD7A, CEACAM1, HTR1B, PPFIBP1, NQO1, HDGF, HTR7, GPR55, DYNC1I2,
DAPK3, KRT1, SEPTIN2, IQGAP1, ACO2, HOXD4, AKT1S1, TSPAN17, ENO1, RNASE2, CLIC4, USP1, BET1, SAMD4A, KNDC1, ERAP2, GLRX, HHIPL1, IARS1, FECH, DIABLO, COX17, OAZ1, FADD, ZKSCAN1,
SDHAF2, MIR10B, MFAP2, ZC3H12A, WEE1, RAP1A, CARD16, RSU1, SLC37A4, UBXN11, PKN3, S100A4, PPP2R2C, CARD14, MCL1, RCN2, RDX, CCDC34, TUBA1A, PCNP, NBPF8, MARCKSL1, SYNE3, ARHGEF1, CHAC1,
IGHV3-30, HSPBP1, HUNK, RHOT1, CFL1, POR, ZNF23, DLD, NOXA1, PNPLA2, MARCHF6, ADK, IFI16, CYP2U1, ETHE1, RPS6KA5, SLCO2A1, CA4, SHC2, AGTR2, MSMO1, SLC7A2, NFKBIE, XIAP, ST3GAL1,
FABP5, DCTN2, RHOB, PRSS23, GIT1, GPR45, PDZD4, STC1, SEPTIN5, MAP2K4, DSTN, SERPINB1, DGKE, MAPK10, CD151, RAB35, SPTAN1, NUCLEOLIN, GRK3, CEACAM8, UCP1, TSPAN15, RNASE4, TSPAN14, GNGT2,
ELL, SIK1, EPHB2, ATG13, RHOA, ZNF83, TRPC5, WTAP, THOP1, KALRN, INPP5J, USF2, CSHL1, MPZL1, TYRO3, HBS1L, PDE4D, FIS1, BACE2, PGAP3, CCNB1, TUBB2B, PLTP, EGLN3, ARRB2,
UCN2, TSPAN16, RAPGEF5, PHF5A, ANXA7, SNX24, POU2F1, PLCL1, GBP1, KCNK2, PRKD1, ARHGEF5, CROCC, SUCLG2, MIR221, ITGBL1, ADCY6, MARK3, LRP8, GLO1, IFNGR1, NCF4, ERAP1, CCL26, PLA2G10,
TMEM70, MOAP1, LOXL4, MAP1LC3B2, CYSLTR1, SRSF4, PLP2, ADAMTS12, SEMA6C, IFI6, PRDX2, NUDT6, CYP11B2, HJURP, GCHFR, DOHH, SLC27A1, MAP2K5, TXNDC9, SST, BTNL9, RCAN1, SERPINA10, SORL1, CCS,
SGPL1, EML1, PRRX1, SUSD6, ELMO1, MAP4, MAN1C1, EIF3E, SSTR3, PTF1A, ACTG2, RNH1, CDC42EP1, DNAJA4, NCKAP5, SERPINA4, ZC3H12C, RAB34, C1QTNF6, MFGE8, C1QC, SRPX, MMACHC, ARRB1, THBS3,
CALD1, GDF15, USP18, HSPA14, ARL6IP5, P2RY6, SLC26A1, DHH, G6PD, KCNJ14, SLC39A14, DHCR7, LPAR4, GBP5, GAS6, TGIF1, TSC22D3, TRAF1, OR10T2, TRAF2, RPA1, TSPAN33, ZNF444, SGSM3, ATM,
HTR2A, CLDN16, CRHR2, ARHGEF15, CIC, PSMC3, RAD9B, MIR21, ABL2, STRN, PCF11, NKIRAS1, SERPINA3, STX1B, GOPC, MEIS2, RARB, NASP, HNRNPD, WSB1, FPR2, CCR8, CD93, NBPF10, SLC26A2,
ATG5, CENPA, CD177, DHCR24, PRPF19, MARCO, TMED10, ITPR3, LAMA1, PHACTR1, ST3GAL6, CHORDC1, NARS1, COL4A1, RELB, FKBP3, RORA, HLX, USE1, SLC25A20, KCNN3, ATP5F1D, GSK3B, PDE3B, IL33R,
DDA1, SIRT6, TGM2, CDK6, HNRNPH1, GREM1, CNOT7, IL18, OSBP, ATP2C2, CNDP2, KLF11, DDX46, OGG1, ERVW-1, PLA2G2A, MAN1A2, IL18R1, APOA2, CDCA8, LAMB1, EMP2, ABCC6, PPM1B, BTN2A1,
IGFBP4, ADGRA2, ULBP3, KCNG2, WNT3, AGO2, MMP10, MTM1, MAP3K11, TRIB3, FARSB, PML, FBLN7, B3GNT3, ZYX, MAP1LC3B, HDAC5, TPM1, EFEMP1, ZNF71, SEPTIN11, CDKN1B, DHFR, CDC23, TFAM,
GCLM, KCTD13, THRAP3, SLC26A11, ANXA8, ANXA2R, NFAT5, HOXC9, FHL2, GYPC, CXADR, CHRM3, TLX1, FARS2, EIF4EBP1, RAB30, CHST5, RNF19B, NR0B2, H4C3, H4C2, H4C1, H4C6, H4C5, H4C4,
H4C12, H4C11, H4C9, H4C8, H4C15, H4C14, TRADD, PTS, H4C13, H4C16, AJUBA, PPP6C, H1-1, ABCD2, TMBIM4, ZFP36, NACA, SRGN, SLC13A4, TRAF3IP2, SUCNR1, COL1A2, SRRM2, EFNA4, EGLN1,
FRS2, ADAMTS8, ATP5MC3, CRTAM, RAB40AL, MAPK13, RHOBTB2, BRAP, SLC26A8, DDX5, BHLHE22, PIGT, MIR148B, PRMT3, HLA-G, SMAD9, RENBP, PLA2G5, SMO, MT1B, LIG3, ST3GAL4, EPHA5, INTU, ARAP3,
MAP6, SLC36A2, ENHO, STX3, TNS1, OXTR, IHH, RXFP4, SLC4A7, RPL4, MAP2K6, FAU, PCSK1, EPHA7, BRMS1, EPHA3, LILRA2, UBR1, VDAC2, BRMS1L, RPIA, LTB, DKK2, RYK, XCL1,
MT1H, FDPS, USH1G, LPCAT3, SLC13A2, DICER1, NAB2, ACKR3, SLC5A1, CYP1B1, FGF13, CTLA4, PAPSS2, CNOT1, CDK20, LAMA5, SLC26A3, DNAJA1, STX4, KLRC3, PPP1R13L, IL3RA, GLI1, SLC26A7, GGA1,
SLC7A11, PON2, NRCAM, PFKP, HES7, SMARCE1, SCNN1A, CCL24, GSX1, SPRED1, ARG2, C1GALT1C1, RND1, HYAL1, RPL7A, NMBR, ECHS1, POPDC1, NOTCH3, C1R, MICAL2, TRPS1, DUSP6, GRK5, SLC4A11,
BLVRA, GNAI2, SEMA7A, SIRT4, NR1H4, AP1AR, LOXL1, GHRHR, IGLV3-10, CES3, RHOD, TACC3, GET1, KCND2, CDKN3, PIGS, NT5C2, FANCL, DAPP1, RND3, NAALAD2, S100A12, EPYC, C4B, EXT1,
SUB1, HES4, NSF, ADO, ASPM, SIAH2, ERF, ACVR2A, FKBP7, FKBP9, FHL1, KCNJ8, P2RY10, RARS1, RETNLB, AHCY, FKBP6, HSPA5, SLC13A3, BTRC, CBL, RAB1A, SPOCK1, CRYM, ADGRF5,
SHB, PHYH, LY9, NONO, ACTN1, PPP1R14A, BCL6, APP, ST18, WT1, ERRFI1, MASP2, ICOS, ITGAE, SIRT3, RHOQ, NDUFB9, IKBKG, SH2B3, HNRNPU, CLPS, RAET1E, HEYL, NRN1, VCP,
PSG5, C1QTNF12, CAPN2, CTF1, LYST, LDHA, KLHL27, IFIT1, AGAP3, DCD, CYP1A2, IL18BP, PPP1R15A, FUT9, EZH1, ESRRA, TPGS2, PDE4B
